Heart Failure
Homo sapiens, Enrichr library GeDiPNet 2023

Set type: genes associated with a disease
Resource: http://gedipnet.bicnirrh.res.in/

Genes (189):
ACACA, ACADS, ACE, ACLY, ADAMTSL1, ADIPOQ, ADRA1D, ADRA2C, ADRB1, ADRB3, AGT, AGTR1, AKIP1, ALB, ALDH1A2, ALOX15, ANKRD23, ANKS1B, APCS, APLN, APOC1, ATP1A3, ATP2A1, ATP2A2, ATP2B1,
ATP5F1D, ATRX, AVP, AVPR2, BAMBI, BAZ1B, BMPR2, C1orf21, CA5A, CAT, CCL2, CCN2, CDC25B, CDKN2B-AS1, CELSR1, CELSR2, CERT1, CFAP418-AS1, CFD, CIDEA, CMTM7, COL4A1, COL6A1, COL8A1, CPNE5,
CREG1, CRP, CS, CSF2, CSF3, CXCL2, CXCL3, CXCL8, CYBB, CYRIB, CYTH3, DAXX, DSP, DSTN, EDN1, EDNRA, EDNRB, ELK3, ELOVL6, EPHX2, EPN3, FADS1, FADS2, FASN, FBLN5,
FHL1, FIBIN, FIP1L1, FTO, FXYD3, GATM, GCG, GCKR, GDF15, GHRL, GPX4, GRHL1, GRK2, GSK3B, HAMP, HAND2, HIF1A, HMOX1, HSPB1, HTR2B, IFNG, IL1B, IL6, INS, ITGB1,
ITPK1, KANK2, KAT8, KLF9, LINC01782, LIPC, LIPC-AS1, MAML3, MAP2K7, MS4A6A, MSTN, MYH6, MYH7, NFE2L2, NOS2, NOS3, NOX1, NOX4, NPPA, NPPB, NPR1, NR3C2, NRG1, NRIP1, NUBPL,
NUPR1, OLR1, OTUD7A, PCK1, PDGFRA, PDPK1, PEBP1, PIK3CG, PIK3IP1, PLAT, PLCG1, PLXND1, POLK, POMC, PON1, PPARG, PPARGC1A, PPP1R1A, PRKAR2B, PRL, PTGS1, PTGS2, PTH, PTP4A2, PTPN3,
RAC1, RBP4, REN, RETN, ROCK2, SDHD, SELENON, SEMA5B, SERPINE1, SFRP1, SIK3, SIPA1L1, SIRT1, SLC30A3, SLC39A8, SLC9A1, SOD1, SOD2, SOD3, SOX4, SUGP1, TBX20, TCF7L2, TLR2, TNF,
TNFRSF1A, TNNT2, TRDN, TTN, TTN-AS1, UCN2, UCP1, VEGFA, VWF, WDR45, XDH, ZCCHC8, ZFHX3, ZPR1
